# photosensitive trichothiodystrophy 1

Organism: Homo sapiens
Source: Alliance of Genome Resources disease annotations
Evidence codes: IAGP association of genotype and phenotype

A photosensitive trichothiodystrophy that has material basis in homozygous or compound heterozygous mutation in the ERCC2 gene on chromosome 19q13.32.

Associated genes (1):
- ERCC2 (ERCC excision repair 2, TFIIH core complex helicase subunit): implicated, IAGP

Identifier: DOID:0111873
Synonyms: Congenital Ichthyosis with Trichothiodystrophy; ICHTHYOSIFORM ERYTHRODERMA WITH HAIR ABNORMALITY AND MENTAL AND GROWTH RETARDATION; trichothiodystrophy type 1; TTD1; TTDP
Parent terms: is a autosomal recessive disease; is a intellectual disability; is a ichthyosis; is a ectodermal dysplasia; is a photosensitive trichothiodystrophy; is a nail disease; is a hair disease
